# rRNA small subunit aminocarboxypropyltransferase activity

Organism: Dictyostelium discoideum
Source: Gene Ontology annotations
Aspect: molecular function
Evidence codes: IBA biological aspect of ancestor; IEA electronic annotation

Catalysis of the reaction: N1-methylpseudouridine in small subunit rRNA + S-adenosyl-L-methionine = H+ + N1-methyl-N3-[(3S)-3-amino-3-carboxypropyl]pseudouridine in small subunit rRNA + S-methyl-5'-thioadenosine.

Genes annotated directly (1):
- DDB_G0267822 (hypothetical protein): enables, IEA; IBA

Identifier: GO:0106388
Parent terms: is a transferase activity, transferring alkyl or aryl (other than methyl) groups; is a catalytic activity, acting on a rRNA
